Nodular urticaria pigmentosa
Homo sapiens, Orphanet rare diseases and associated genes

Identifier: ORPHA:158772
Parent terms: is a Maculopapular cutaneous mastocytosis

Associated genes (1):
- KIT (KIT proto-oncogene, receptor tyrosine kinase): disease-causing germline mutation(s), PMID:11505412
